microRNA set: 9930021J03Rik
Species: Mus musculus
Database: miEAA, NPInter mature

microRNAs (1):
- mmu-miR-6240
